# mmu-miR-302a-5p

Organism: Mus musculus
Source: RegNetwork

Targets (35):
Suox, Tasp1, Rtn4, Cbfb, Hdc, Rnf207, Map4k4, Mia2, Amotl2, Avpi1, Cdh2, Srrm2, Hapstr1, Ints2, Ttc39a, Sp3, Ptp4a2, Paip2, Nova1, Epha7, Ctdspl2, Armc8, Strn3, Stat4, Reln,
Ythdf3, Hnrnpa2b1, Arih1, Marchf6, Hoxa5, Slc10a7, Hnrnpf, Stox2, Pmepa1, Dlg1
